# Alstrom syndrome

Organism: Xenopus laevis
Source: Alliance of Genome Resources disease annotations
Evidence codes: IEA electronic annotation

A syndrome that is characterized by multiorgan dysfunction. The key features are childhood obesity, blindness due to congenital retinal dystrophy, and sensorineural hearing loss with autosomal recessive inheritance and has material basis in mutations in the ALMS1 gene.

Associated genes (2):
- alms1.L (ALMS1, centrosome and basal body associated protein L homeolog): implicated via orthology, IEA based on ALMS1 (Hsa)
- alms1.S (ALMS1, centrosome and basal body associated protein S homeolog): implicated via orthology, IEA based on ALMS1 (Hsa)

Identifier: DOID:0050473
Synonyms: ALMS; ALSS; Alstrom's syndrome; Alstrom Hallgren syndrome; Alstroms syndrome
Parent terms: is a autosomal recessive disease; is a ciliopathy; is a retinitis pigmentosa; is a syndrome; is a motor peripheral neuropathy
